cell fate commitment
Sus scrofa, Gene Ontology annotations

The cellular developmental process by which a cell establishes the intrinsic character of a cell or tissue region irreversibly committing it to a particular fate.

Identifier: GO:0045165
Parent terms: is a cellular developmental process; part of cell differentiation
Child terms with annotated genes: cell fate specification (34); cell fate determination (6); T cell lineage commitment (16); mesenchymal cell fate commitment (1); glial cell fate commitment (1); eosinophil fate commitment (1); muscle cell fate commitment (4); cell-cell signaling involved in cell fate commitment (3); myoblast fate commitment (3); neuron fate commitment (17); stem cell fate commitment (4); asymmetric neuroblast division (3); cell fate commitment involved in pattern specification (2); cell fate commitment involved in formation of primary germ layer (6); cardiac cell fate commitment (6); epithelial cell fate commitment (5)
Aspect: biological process
Evidence codes: IBA biological aspect of ancestor; IEA electronic annotation

Genes annotated directly: involved in, IBA (24):
- WNT11 (Wnt family member 11)
- WNT8A (Wnt family member 8A)
- GATA1 (GATA binding protein 1)
- WNT2B (Wnt family member 2B)
- WNT9A (Wnt family member 9A)
- SOX6 (SRY-box transcription factor 6)
- WNT10A (Wnt family member 10A)
- GATA3 (GATA binding protein 3)
- WNT5A (Wnt family member 5A)
- SOX5 (SRY-box transcription factor 5)
- WNT2 (Wnt family member 2)
- GATA6 (GATA binding protein 6)
- WNT5B (Wnt family member 5B)
- WNT3A (Wnt family member 3A)
- WNT9B (Wnt family member 9B)
- WNT6 (Wnt family member 6)
- GATA4 (GATA binding protein 4)
- WNT1 (Wnt family member 1)
- WNT16 (Wnt family member 16)
- WNT3 (Wnt family member 3)
- WNT8B (Wnt family member 8B)
- WNT10B (Wnt family member 10B)
- GATA5 (GATA binding protein 5)
- WNT7A (Wnt family member 7A)

Genes annotated directly: involved in, IEA (4):
PRDM1, PROX1, PROX2, SHH

Further genes annotated to more specific terms (69):
APC, APC2, ARHGEF2, ASCL1, ATOH1, ATOH7, BATF, CHRD, CTR9, CTSV, DHH, DLL1, DLL4, EDN1, EDNRA, EOMES, EPAS1, EPOP, FOXN1, GSC, HOXA11, ID2, IHH, IL6, IL6R,
IRF4, ISL1, ISL2, JAG2, LEO1, LY9, MEF2C, MESP1, MGA, MNX1, MTOR, MYOD1, NOTCH3, NR2F2, OLIG2, POU3F2, POU4F1, PRDM12, RARA, RHOA, SCART1, SIX2, SLAMF6, SMAD4, SOX17,
SOX9, SPN, STAT3, TBR1, TBX1, TBX10, TBX15, TBX18, TBX19, TBX20, TBX21, TBX22, TBX4, TBX5, TBX6, TCF7L2, TEAD3, TM2D3, TOX
